Relations of Homo sapiens DNAH5 in MSigDB transcription factor motif sets, through Pathway Commons

DNAH5 has its expression controlled by JUN; POU2F1.